Transcription factor: ZEB1 (zinc finger E-box binding homeobox 1)
Species: Homo sapiens
Database: ChEA3 tissue library, fibroblast
Content: genes co-expressed with the factor in samples of this tissue

Co-expressed genes (300):
TRAK2, ZNF106, GRIK4, MFAP4, SH3PXD2A, CREB5, TAC3, SCN7A, RGS22, RPL21P66, RP11-367G18.2, CELP, RPL21P67, RP11-203F10.6, DYNLL1P7, TTC3, SPATS2, RP11-23E10.4, CTD-3214H19.12, DEFB124, RP11-648O15.1, ELOBP1, ATM, RFTN2, SLC34A3,
OR2A4, CROCC2, INS, ARHGEF15, RP4-560B9.5, OR52E1, RP11-1H8.6, ARL2BPP3, MTCO1P35, RP1-37N7.5, IGLV4-69, RP11-498M14.1, DDR2, EIF2AK2, IGKV1D-43, OR2L6P, OR11H6, AC009263.2, BTBD10P1, XPO6P1, IMPDH1P4, PPEF1, HACE1, SNX18, GCG,
RPS10P3, AC002310.10, PDGFRA, FADS6, CTLA4, DASS-23B5.1, GKN2, FAM153CP, CAPN8, ZKSCAN1, RP11-632C17__A.1, ATP5F1AP7, PRKG1, RP5-837J1.1, IZUMO2, CLMP, SEC31A, RPS15AP11, CTC-539A10.7, IPO7P2, FOXB2, KIF13A, TCEAL3, CTD-2550O8.5, HVCN1,
IZUMO1, RPL23AP46, NCOR1P1, REXO1L6P, RP11-120J4.1, PDE5A, FOLH1B, CRYBG3, PAMR1, AC115617.2, TSHZ3, PTGR2, PALM2AKAP2, IGLC1, AC127070.1, KCTD12, AGBL1, ACTG1P19, USP48, ABCC4, PCDH18, SEPTIN11, IRAK1BP1, ANTXR2, AC005251.3,
PGA3, AC090804.1, FRMPD4, MAP1A, CBLB, FOLH1, CTD-2651B20.4, PGA5, RWDD4P1, MAP4K4, GNAI3, PLSCR5, BNIP3L, NACC2, RP11-298C3.2, THAP3, AC073065.3, SELENBP1, RPL29P11, ARHGEF6, RAPGEF2, SNCAIP, MUC15, WWTR1, C1QTNF7,
DAB2, CH17-39B16.5, RPL7P17, TCF4, CFAP184, NBPF14, ATF4P3, RPL21P126, JAZF1, CPED1, TCP11L2, AC010677.5, SERTM1, RPL21P42, RPL5P9, KCNJ6, ANKRD11, OLAH, KCNJ16, MTRNR2L5, MDFIC, PXK, EYA4, PRDM8, SMAD5,
CD300E, TASOR, KANK2, EEF1B2P6, FAP, RPL7P32, SLFN5, SREK1IP1, SOX5, PBX1, TCAF1, ZNF350, PALLD, TBCEL, AGO3, TIMCCP1, ACTBP9, EFCAB3, NBPF19, IGHV3-33, JAK1, ARHGAP28, RPL4P5, LRRD1, VGLL3,
MUC5AC, SLC9A9, IL16, SCIMP, NBPF20, DSEL, C22orf46P, NUFIP1P1, CAMK2N1, RP11-74C1.2, CTC-425K20.1, SLC16A7, RCL1, IGFBPL1, TMTC1, RPL15P3, RP11-492M23.2, RALGPS2, SMARCA2, PPP3CB, HIPK3, TUT7, LRRC77P, PRICKLE2, C14orf132,
C10orf53, AC013399.3, SLC18A3, ZCCHC24, LYRM2, RPSAP12, INSYN2B, CTD-2090I13.3, NSFP1, IL6ST, DPP4, GALNT5, NPY6RP, GTF2IRD2B, C14orf180, EGR1, NNAT, MTURN, TRPS1, SLC25A30, GOLM2, UEVLD, DNAJC13, RNF112, SYK,
C12orf43, FOXO3, ZNF521, LBH, TMCC1, PHF20L1, RP11-17M15.2, SASH1, DOCK11, LPP, CD109, CCDC144CP, RPL21P131, DOCK1, BPNT2, GAS7, ARHGAP21, TANC1, RPL34P27, USP9YP3, AC108039.1, C5AR2, SETD7, KCNE3, ZDHHC8BP,
MIMS2, LAMB1, SIAH1, RFX4, PDGFC, ANGPT1, ZNF490, TIMM23B, RPSAP46, MMP24OS, ABCC9, FARP1, CHD9, LPAR1, ITPRIPL2, SKOR2, CFHR1, SETX, ZBED6, ZYG11B, FYCO1, SGCD, XYLB, DOK6, RP11-438J1.1,
ARMCX3, LRRC63, IGHM, EFR3A, RP11-113A11.1, HECW2, LRRC37A4P, CYP11A1, RNY4P13, ZNF219, PRKG2, ARID1B, ZNF616, TACC1, SGIP1, AL021546.6, TRPA1, FILIP1L, PTPN21, FAM114A1, TP53INP1, TWSG1, GAB1, PSD3, PRDM2
